Organism: Mus musculus
Source: Mouse Genome Informatics, Mammalian Phenotype annotations of single-gene genotypes

Genes whose perturbation gives this phenotype (46):
- Adamtsl3 (ADAMTS-like 3): Adamtsl3<em1Apte>/Adamtsl3<em1Apte> PMID:36539599
- Ascc3 (activating signal cointegrator 1 complex subunit 3): Ascc3<tm1a(EUCOMM)Hmgu>/Ascc3<+>
- Atad2b (ATPase family, AAA domain containing 2B): Atad2b<tm1b(EUCOMM)Hmgu>/Atad2b<tm1b(EUCOMM)Hmgu>
- Atp8b1 (ATPase, class I, type 8B, member 1): Atp8b1<em1(IMPC)Tcp>/Atp8b1<em1(IMPC)Tcp>
- Bmp5 (bone morphogenetic protein 5): Bmp5<se>/Bmp5<se> PMID:24539717
- Cst6 (cystatin E/M): Cst6<em1(IMPC)Ccpcz>/Cst6<+>
- Drg2 (developmentally regulated GTP binding protein 2): Drg2<tm1a(EUCOMM)Wtsi>/Drg2<+>
- Enpp1 (ectonucleotide pyrophosphatase/phosphodiesterase 1): Enpp1<em1(IMPC)Ccpcz>/Enpp1<em1(IMPC)Ccpcz>
- Ergic2 (ERGIC and golgi 2): Ergic2<em1(IMPC)Hmgu>/Ergic2<+>
- Fgf21 (fibroblast growth factor 21): Fgf21<tm1Fdl>/Fgf21<tm1Fdl> PMID:22374976
- Fgfr3 (fibroblast growth factor receptor 3): Fgfr3<tm2Schl>/Fgfr3<tm2Schl> PMID:17360456
- Gp6 (glycoprotein 6 platelet): Gp6<tm2b(EUCOMM)Hmgu>/Gp6<tm2b(EUCOMM)Hmgu>
- Hhipl1 (hedgehog interacting protein-like 1): Hhipl1<tm1b(KOMP)Wtsi>/Hhipl1<tm1b(KOMP)Wtsi>
- Hyls1 (HYLS1, centriolar and ciliogenesis associated): Hyls1<em1(IMPC)Tcp>/Hyls1<+>
- Ifitm1 (interferon induced transmembrane protein 1): Ifitm1<tm1b(EUCOMM)Wtsi>/Ifitm1<tm1b(EUCOMM)Wtsi>
- Islr (immunoglobulin superfamily containing leucine-rich repeat): Islr<tm1b(EUCOMM)Wtsi>/Islr<tm1b(EUCOMM)Wtsi> PMID:26924503
- Klk5 (kallikrein related-peptidase 5): Klk5<tm2b(KOMP)Wtsi>/Klk5<tm2b(KOMP)Wtsi>
- Limk2 (LIM domain kinase 2): Limk2<tm1a(EUCOMM)Wtsi>/Limk2<+>
- Lingo2 (leucine rich repeat and Ig domain containing 2): Lingo2<em1(IMPC)Kmpc>/Lingo2<em1(IMPC)Kmpc>
- Lta (lymphotoxin A): Lta/Tnf<tm1Eug>/Lta/Tnf<tm1Eug> PMID:16406654
- Micu1 (mitochondrial calcium uptake 1): Micu1<tm1bNarl>/Micu1<+>
- Mpzl2 (myelin protein zero-like 2): Mpzl2<tm1b(EUCOMM)Hmgu>/Mpzl2<+>
- Nalf1 (NALCN channel auxiliary factor 1): Nalf1<em1(IMPC)H>/Nalf1<+>
- P2ry14 (purinergic receptor P2Y, G-protein coupled, 14): P2ry14<em1(IMPC)H>/P2ry14<em1(IMPC)H>
- Pank3 (pantothenate kinase 3): Pank3<tm1b(KOMP)Mbp>/Pank3<tm1b(KOMP)Mbp>
- Pde3b (phosphodiesterase 3B, cGMP-inhibited): Pde3b<tm1b(KOMP)Wtsi>/Pde3b<tm1b(KOMP)Wtsi>
- Pth1r (parathyroid hormone 1 receptor): Pth1r<tm1Hmk>/Pth1r<tm3Hmk> PMID:12050144
- Ptpre (protein tyrosine phosphatase receptor type E): Ptpre<tm1Ael>/Ptpre<tm1Ael> PMID:14528021
- Rccd1 (RCC1 domain containing 1): Rccd1<tm1.1(KOMP)Wtsi>/Rccd1<tm1.1(KOMP)Wtsi>
- Rft1 (RFT1 homolog): Rft1<tm1b(KOMP)Wtsi>/Rft1<+>
- Scarf2 (scavenger receptor class F, member 2): Scarf2<tm1.1(KOMP)Vlcg>/Scarf2<tm1.1(KOMP)Vlcg>
- Slc7a2 (solute carrier family 7 (cationic amino acid transporter, y+ system), member 2): Slc7a2<tm1b(EUCOMM)Hmgu>/Slc7a2<tm1b(EUCOMM)Hmgu>
- Socs2 (suppressor of cytokine signaling 2): Socs2<tm1Wehi>/Socs2<tm1Wehi> PMID:10890450; Socs2<tm1Vem>/Socs2<tm1Vem> PMID:18803233
- Spata31f3 (spermatogenesis associated 31 subfamily F member 3): Spata31f3<em1(IMPC)Ccpcz>/Spata31f3<em1(IMPC)Ccpcz>
- Spin4 (spindlin family, member 4): Spin4<em1Jbn>/Y PMID:36927955; Spin4<em2Jbn>/Y PMID:36927955
- Spn (sialophorin): Spn<em1(IMPC)Ics>/Spn<em1(IMPC)Ics>
- St6gal2 (beta galactoside alpha 2,6 sialyltransferase 2): St6gal2<em1(IMPC)H>/St6gal2<em1(IMPC)H>
- Synm (synemin, intermediate filament protein): Synm<tm1.1Ics>/Synm<tm1.1Ics> PMID:25179606
- Taf2 (TATA-box binding protein associated factor 2): Taf2<tm1b(EUCOMM)Hmgu>/Taf2<+>
- Tmem237 (transmembrane protein 237): Tmem237<tm1b(EUCOMM)Hmgu>/Tmem237<+>
- Tnf (tumor necrosis factor): Lta/Tnf<tm1Eug>/Lta/Tnf<tm1Eug> PMID:16406654
- Tnni1 (troponin I, skeletal, slow 1): Tnni1<tm3b(EUCOMM)Hmgu>/Tnni1<+>
- Trim30b (tripartite motif-containing 30B): Trim30b<tm1b(KOMP)Wtsi>/Trim30b<tm1b(KOMP)Wtsi>
- Wdr4 (WD repeat domain 4): Wdr4<em1(IMPC)Ics>/Wdr4<+>
- Wdsub1 (WD repeat, SAM and U-box domain containing 1): Wdsub1<tm1b(EUCOMM)Wtsi>/Wdsub1<+>
- Zhx3 (zinc fingers and homeoboxes 3): Zhx3<tm1.1(KOMP)Vlcg>/Zhx3<tm1.1(KOMP)Vlcg>

Phenotype: long tibia
increased length of the medial and larger of the two bones of the lower leg
Identifier: MP:0004357
Synonyms: increased tibia length
Parent terms: is a abnormal tibia morphology; is a increased length of long bones
